Compound: PD085769
Species: Homo sapiens
Database: Probes & Drugs

Targets (30):
- ABL1 (ABL proto-oncogene 1, non-receptor tyrosine kinase): cellular pActivity 5.62
- ALK (ALK receptor tyrosine kinase): cellular pActivity 5.79
- BMX (BMX non-receptor tyrosine kinase): cellular pActivity 5.57
- BRAF (B-Raf proto-oncogene, serine/threonine kinase): cellular pActivity 5.21
- CSF1R (colony stimulating factor 1 receptor): cellular pActivity 5.6
- FGFR3 (fibroblast growth factor receptor 3): cellular pActivity 5.31
- FGFR4 (fibroblast growth factor receptor 4): cellular pActivity 5.28
- FGR (FGR proto-oncogene, Src family tyrosine kinase): cellular pActivity 5.55
- FLT1 (fms related receptor tyrosine kinase 1): cellular pActivity 5.58
- FLT3 (fms related receptor tyrosine kinase 3): cellular pActivity 5.48
- IGF1R (insulin like growth factor 1 receptor): cellular pActivity 5.29
- INSR (insulin receptor): cellular pActivity 5.28
- JAK2 (Janus kinase 2): cellular pActivity 5.57
- KDR (kinase insert domain receptor): cellular pActivity 6.0
- KIT (KIT proto-oncogene, receptor tyrosine kinase): cellular pActivity 6.1
- LCK (LCK proto-oncogene, Src family tyrosine kinase): cellular pActivity 5.52
- LYN (LYN proto-oncogene, Src family tyrosine kinase): cellular pActivity 5.47
- MERTK (MER proto-oncogene, tyrosine kinase): cellular pActivity 5.33
- MET (MET proto-oncogene, receptor tyrosine kinase): cellular pActivity 5.37
- MST1R (macrophage stimulating 1 receptor): cellular pActivity 5.3
- NTRK1 (neurotrophic receptor tyrosine kinase 1): cellular pActivity 9.0
- NTRK2 (neurotrophic receptor tyrosine kinase 2): cellular pActivity 9.0
- PDGFRB (platelet derived growth factor receptor beta): cellular pActivity 5.66
- RET (ret proto-oncogene): cellular pActivity 5.43
- ROS1 (ROS proto-oncogene 1, receptor tyrosine kinase): cellular pActivity 7.22
- SRC (SRC proto-oncogene, non-receptor tyrosine kinase): cellular pActivity 5.6
- SYK (spleen associated tyrosine kinase): cellular pActivity 5.36
- TIE1 (tyrosine kinase with immunoglobulin like and EGF like domains 1): cellular pActivity 5.37
- TYRO3 (TYRO3 protein tyrosine kinase): cellular pActivity 5.28
- ZAP70 (zeta chain of T cell receptor associated protein kinase 70): cellular pActivity 5.28
